ciliary body morphogenesis (GO:0061073)
Rattus norvegicus, miEAA, GO Annotations indirect mature

microRNAs (1):
rno-miR-652-3p
